rostral motor nucleus
Danio rerio, Alliance of Genome Resources curated wild-type expression

Abducens motor nucleus which is located at the level of the superior reticular formation.

Identifier: ZFA:0000654
Parent terms: is a abducens motor nucleus
Aspect: zebrafish anatomy

Genes expressed here (1):
- mir219.1: (Adult, RNA in situ) PMID:17711588
